TWIST1 (twist family bHLH transcription factor 1)
Homo sapiens, ChEA3 tissue library, breast

Content: genes co-expressed with the factor in samples of this tissue

Co-expressed genes (300):
BICC1 DSEL SHOX2 TPM2 MFHAS1 GLIS1 ME2 TTC28 CCR10 WIPF3 LMOD3 FSTL1 NEGR1 RP11-694O4.1 PLCE1 PTGFR PPARA PRRX2 ASB15 UBE2W KIRREL1 TWIST2 RP11-356M20.2 COL6A3 GAS1
FZD9 FOXD1 VTI1BP1 FGF12 LY6K RAB41 NTNG1 NR6A1 PLTP LAMC1 NNMT FGF8 DIXDC1 GTF2IP13 SLC2A4 DZIP1 FOXP1 CNRIP1 TBX18 LAMB1 HOXC9 FAM107A BNC2 GPR62 MAPRE1P3
GPM6A SKI MLLT3 WIPF2 RP11-73B2.3 FOXC1 GBX1 PURG NID1 COL8A2 SLC39A14 TBX15 RP11-641D5.1 RP11-255B23.1 NEFH PCDH18 LOX PCDHGA10 RNF168 GPX7 ADAMTS2 FBLN1 SYCE1L CADPS SEPTIN11
AC013470.8 MFAP2 CD47 SLC6A8 HOXA10 DUSP9 COL5A2 PLAGL1 TIMP2 TREH TIMM13 CNTLN RP11-953B20.2 FTLP13 WNT5B B3GNT9 CASKP1 TPH1 GPX8 FKBP7 NUMBL POU2AF3 CDY14P CDY23P CDY12P
CDY13P QKI CT476828.15 CT476828.7 CT476828.8 TTYH3 P3H3 QTRT1P1 KRTAP13-6P AC016694.2 NREP OFD1P8Y LSM1P1 ELOCP35 PRRX1 KRTAP19-11P RP11-566H16.1 NLGN2 CDY5P CDY9P RP11-738O11.12 RP11-229C3.4 GM2AP2 AC004386.3 RP11-154D6.2
PTMS RP11-457D20.1 AC243587.1 HMGN2P5 TSPY14P AC140725.7 ABL1 ANPEP RPS6KA2 MTND1P1 ADGRL2 FCF1P10 MMP2 SSX14P RP11-20E23.1 AC007967.3 RP11-43A1.1 RP11-288D15.1 PCOLCE SMIM10 RTN4RL2 KRTAP15-1 BDKRB1 RP11-1072C15.7 FKBP14
SPON2 PTPRG AC000111.4 RP11-19J3.5 SLCO5A1 CTD-2210A23.1 CTC-311G1.1 HS3ST3A1 CTD-3187F8.7 DLX6 ALKAL1 OR5F1 AC011225.1 CTD-2342N23.2 RP11-747E23.1 ZFHX4 RPP40P2 MSRB3 RPL31P9 FERMT2 PDGFRA PLOD1 ITM2C FGF2 TMEFF1
ASAP1 AC092578.1 RP11-140K17.2 SCARF2 RP1-81D8.6 RP11-747H12.3 APLN EML6 MLXIP MTCO2P15 ARHGEF10 UBE2V1P8 RECK OLFML2B RP11-395B20.2 HYCC1 P2RY11 RP11-98H4.1 IL1R1 GLIS3 RP11-410C4.1 PPP2CB COL5A1 RBMS1 LRFN3
OFD1P3Y CD70 PLIN3 RP4-569D19.5 TLX2 TTTY25P CISD3 THY1 IGHVIII-82 C8orf88 CCNI2 RP11-20B24.3 TEX15 HMGN5 MMP24 PKD2 HSFY1P1 ADAM12 SRSF6 SH3PXD2B POGLUT2 GNAI1 GOLM2 NCSTNP1 FAM184B
ZC3H18 MDK KB-1125A3.13 DDR2 PHKG1 RP11-315D16.2 PSIP1 C5orf63 OR5BP1P P3H1 EYA4 ITGA5 RP4-654H19.2 HMGN2P38 ZNF26 COTL1P1 CCDC107 CBX3P1 IL10RB RP11-445O16.2 POU3F3 RBMY2EP POLR2L RP3-399J4.2 STX2
RP11-158C21.3 RP11-801G16.2 GPR161 PRR16 LOXL2 YBX1 MTCO3P28 FBN1 HMGN1P5 SORBS3 PDGFRB RP11-373N22.4 RP11-432M8.19 AC069213.4 FGF18 PLBD1 SHOX HNRNPA1P54 RCN3 FOXK1 CDH2 IGHV7-34-1 HOXC8 ARHGAP24 CIB2
TAF7L HMGN2P20 ID3 P4HA3 CTC-534B23.1 COL4A1 CTSL KANK2 RPEP2 ANTXR1 RPL23AP65 CLMP MAPK12 VDAC1P3 EFEMP2 RP11-488C13.1 RP11-255M6.1 RP11-529J17.3 RPSAP27 CD99 COL4A2 ART2P COL6A1 RP11-64B16.2 FOXE1
